PMC6995218-12864 2020 6525 MOESM3 ESM.xlsx-D2FAST48h Vs D3REFED24h 1198 AR-Symbol AR
Homo sapiens, Enrichr library Rummagene transcription factors

Study: PMC6995218
Set type: gene sets mined from supplementary tables of open-access papers
Resource: https://rummagene.com/

Genes (1221):
TMPRSS12, DDX47, FTCD, SNRPD1, NMT2, TSPAN9, TMEM234, ALG6, GOLT1B, HPCAL1, COPS3, NHS, SELENOS, CCT7, THSD7B, RHPN2P1, ZNG1E, SAT1, CEPT1, CTSA, ME1, RPS6KB2, UBN1, COA7, ACAT1,
RETSAT, C1S, CIDEA, RBX1, MOCOS, RWDD2B, CTSL, CDK1, LIPG, CNTN3, ELOVL6, MRPS5, GC, NUB1, GPR142, CHID1, LRRC59, CENPQ, AADAC, ALDOB, KDELR2, ADSL, INIP, TRIP13, HSCB,
SLC7A3, RPS6KA1, RACGAP1, ZNG1C, CHAF1B, PTDSS1, PTGES2, IL13RA2, MXD4, SPAG5, ORAI2, GNAI3, GOLGA3, DBT, IDH1, SLC34A1, KRT7, CD151, BRIX1, PTPRR, PSMC3, PIAS4, NFS1, PRELID3A, PSMA6,
UQCC1, SREBF2, TXNDC15, LDHA, DCK, MED9, CTBP1, ACSF2, NPL, MYBL2, AQP1, ACSM5, HERPUD1, SLC35F6, COMMD1, MRPS18A, CYP3A5, LPL, PTP4A2, METTL15, SFPQ, PSMB2, SNRPB2, MAP2, HPD,
ACMSD, GBP3, FAM86B2, CMSS1, MTOR, YWHAH, BCL2L1, BATF3, EEF2KMT, GPAT3, ARB2A, UGP2, NUP37, UPP2, MCFD2, PRELP, MYO1B, ECHS1, TNNC1, GPT2, PSMD3, LDHB, PDZK1P1, RARRES2, SYPL1,
ABCD2, PPP1CB, PAFAH1B2, PCYOX1, GBA2, FAM222A, MGST1, PEX11G, PDCD2L, CACNA1I, PLK1, NUP42, ARHGAP22, ADIPOR2, RUMY2, GEMIN4, PEX3, SLC16A5, TNFRSF13B, CLNS1A, ANXA2P2, DDR2, CENPK, ACADL, TMX2,
MIMS1, POC5, HKDC1, GAMT, GRHPR, EIF3I, PYGB, MAN1A1, CYP2D7, COQ2, YPEL5, EIF4E, DLAT, NIPSNAP2, PDZD11, NKAIN4, NUBP2, MYCBP, SKIC8, GART, DHCR24, CDKN3, MSMO1, GNG4, ACLY,
MSRB1, PALMD, TNFSF10, NQO2, TFB1M, TPX2, SNU13, HSP90AB3P, TK1, HPGDS, METAP2, SLC2A3, TEX10, POLR1C, ZNG1F, MGME1, GABBR2, HSP90AB1, C3, NOM1, UBAC1, TINAG, ANXA13, CYB5A, RIOK3,
CFAP410, CNTN2, DERL1, PGK1, EPAS1, NDE1, SDR16C5, GTF2F2, SERINC1, ACBD7, MRPL19, SSRP1, RAB23, DCTD, HMGB1, KARS1, AIDA, DNAJC12, IMMT, MTFR2, HSPA4, INTS13, KIF24, CCDC92, RRM1,
GSTK1, TIMD4, PSMC3IP, LSM8, PTPN12, POMP, TET2, SEPTIN11, PLIN2, RPSA, ITM2B, FCF1, SMC4, CYP4A11, SSPN, CDH5, CCDC66, UCHL1, SRSF5, BLM, PSMD7, PGAM4, DBNDD1, DRD4, KCNC4,
NPEPPS, SFXN5, PPDPF, ARPC2, DYNC1I2, PYGL, RAB11A, NDUFA6, MTARC1, TACR3, RDH12, MYOD1, NID2, SFRP4, ABCB4, GSTA1, PNRC1, NUP35, COMT, TFAM, FANCL, HYI, SLC38A4, FLI1, OLFML3,
NAV2, NDUFB3, ABCG5, KPNA2, NUBP1, FAM20A, LRRC23, DDTL, GATAD1, STMN1, CINP, GDE1, REEP5, MSTO1, PIGB, LYVE1, SURF6, B9D1, ODF2, RANBP1, INCENP, WDR5, BPHL, KLF10, WEE1,
ODR4, INS, CTSV, NABP1, EIF4EBP1, CSNK2A1, DNAJC16, TMEM41A, SLC25A17, CKS2, ARF1, MFSD2A, CCT2, NT5DC2, CHORDC1, KPNA4, CREB5, CEP43, RAD54B, ACAT2, MC5R, ARMH3, NAT1, NDUFB6, MAD2L1,
UPK3A, ILF2, ACTG1, ISCA2, CCDC59, ORC4, RMDN3, SLC25A29, AARS1, KIF11, PSMD6, RAB1A, DCLK1, ACSM3, G2E3, RAB6C, MIS12, PRMT3, FTH1, P4HTM, MRPS35, EIF3J, TSEN15, TIMCC, VMP1,
ZNG1B, HMGCS1, SCCPDH, TOB1, METTL15P1, TBCE, MAST4, DCSTAMP, CFAP298, SERHL2, FANCC, AFMID, TNR, GFI1B, PLXNA1, TBX22, NIT1, SRM, TSR3, ATP5F1C, HEXD, MTHFD1, PHOX2B, VWF, EIF2A,
PGRMC1, GNG13, ATP5PB, ACO1, TMEM120A, ERG28, LYSET, DNAJC3, VAV2, SULT6B1, PDCD5, RFC4, GNG10, ATP1B3, NDUFS3, STEAP2, SKP2, EIF2S2, NUP50, CLDN1, DLGAP5, EXO1, TMC7, LRRC31, PXMP4,
ADAMTS13, NSUN4, CDC20, RNF126, AMD1, HDDC2, CNN3, PBK, PTGES3, NDC1, ZHX1, EHHADH, TENT5A, MMS19, PRDX6, SLC25A25, MCM5, GATD1, EREG, TRNT1, HABP2, MAPK9, DYNLT1, H2BC13, RNF207,
ABCC5, SCP2, IMMP2L, PDK3, LRRC52, GPRC5A, DDX21, RAD51, SLX4IP, CCT8, NR0B1, ELOVL5, FXN, RHPN2, EIF5B, TMEM33, IGDCC3, GGACT, SERTAD2, ARVCF, ACOT12, LPIN2, VTN, SLC35E3, NEU4,
BPNT1, CD3E, UBLCP1, DHRS7, TRAIP, ITIH3, AHSG, AIP, PXDC1, IL6ST, UBE2K, RRP15, POPDC3, SERPINC1, MAD2L1BP, MGST3, FKBP5, PSMB4, REPS2, TPRA1, ALDH7A1, TBPL1, IPO9, CUEDC2, NAT2,
ZNG1A, SLC35H1, RUMY4, ESD, CYP2D6, ELOVL7, NCAM1, PPA1, BNIP3L, ELP4, EPCAM, ACADSB, GJA1, ANXA5, NDUFA1, MAGOH, CHCHD4, KBTBD2, COLGALT2, ADH5, TMEM14B, FABP7, UBE2N, GPR34, CCDC137,
CLYBL, MBL2, CISH, METTL23, CMPK1, DUSP3, FBN2, NEK2, TAT, MRPL18, IFT54, JMY, TMX4, UBE2I, RAB20, IGFBP2, DTD2, GRAMD1B, DBF4, NDUFA10, PGS1, HYLS1, WDCP, KIAA0319L, TYMS,
PECR, RP2, LPGAT1, ERP29, IQCB1, HAUS1, SPC25, GMPPB, DNAJC15, CENPF, UHRF1, FZD4, SMARCAL1, KLF3, TTLL5, MAP2K2, ALAS1, POMK, KIF18A, CYP51A1, GSTA5, IYD, SNURF, TPI1, UCK2,
DSCC1, RO60, EBNA1BP2, NF2, PSMD12, ARL8A, C1QTNF7, HSD11B2, LGALS2, DMGDH, HAUS3, PPFIBP1, SCD, KXD1, GEMIN6, RWDD1, TCEANC2, GCDH, L3HYPDH, APMAP, VANGL2, PTER, ARMC6, GNB1, TMEM87A,
RFC2, ZCCHC7, VKORC1L1, GBP2, SLC25A20, UBXN7, PRPSAP1, DMAC2L, LDB1, PGM1, FAM174A, FBXO48, PHPT1, CSNK2A3, PSMA5, YWHAE, KRT222, NDUFC2-KCTD14, SERPINI1, SLC27A1, EIF2B4, RPA2, PUS1, TCF21, GJB1,
CLPX, DNAJC9, EME1, DPYD, ITCH, ETFA, SEPTIN8, LGALS1, TLNRD1, SLC22A23, RHAG, BARD1, AURKA, IL1RAP, TMEM14C, USP1, SH3KBP1, UBE2NL, PNRC2, NCBP2, DNAJC18, RBBP4, ENOPH1, VPS33B, MBNL1,
IL1R1, YPEL1, RAB8A, PPP2R2C, LIPC, CDCA3, TMEM14DP, DIO2, OTOP2, HSDL2, RBM7, CA6, ZNHIT6, SGTA, JPT1, PAK1IP1, ASF1A, NR3C1, PROZ, RPUSD4, AKR7L, CSTF1, MMADHC, VPS51, CCNA2,
YARS1, HIBCH, CHMP4BP1, MATCAP1, PITPNB, SNF8, ILKAP, FST, DUSP1, AGTRAP, AIF1L, IL33R, MIF, GCNT2, FASN, FGF19, ZSWIM7, CCNB2, IDH3A, DERA, TRIM33, PLXNA4, RUMY1, GSTZ1, SRGAP3,
HACD1, GMNN, ZNF365, MIMS2, ADCY5, SLC25A30, PCBD2, AKR7A3, KIF23, MCEE, DHCR7, SLC6A20, ZNF593, TRAPPC6B, COPE, TLCD1, NMRK1, AMBP, TOP3A, BYSL, ATP6V1B2, OSBPL10, PROK2, GUK1, WWOX,
EIF3D, FADS2, ANAPC2, MAP1LC3B, WAPL, DNASE2B, PKIG, IGSF6, GSTO1, MAP2K3, FAM20C, MOB1B, CCDC28A, SLC16A2, EDF1, TKT, PSMA7, GSTA3, SMARCB1, PRSS35, ADHFE1, ZWILCH, LRATD1, PSMA3, FAM53A,
COX4I1, SKAP2, TBCA, MPC1, MCOLN2, CHMP1A, ASB9, SLC9A5, CCT5, RIF1, C8B, NDUFC2, BUB3, DUSP10, HMGB2, POP4, DUSP14, GATA5, ANXA7, PTGES3L-AARSD1, VASH2, PCCB, CUTC, MBP, DEPDC1,
SLC7A2, NUF2, VSNL1, SLC44A3, ANGPTL3, TUBB3, HADHB, GDI2, VSIG10, KMO, AUH, PCNA, RYR3, FGA, SLBP, TRPV2, ZIC3, YIPF1, SELENOI, CENPO, C1QBP, CENPH, MDH1, CAST, LYAR,
ENTPD7, TMEM53, ITFG1, SIL1, SKA3, PSMB3, PDCD4, HSPA4L, FAAH, CDCA7L, ALB, FOXO1, PLEKHM2, PHF11, LGALS3, POC1B, NEFH, SIVA1, BST1, PRR11, BDH1, TBC1D15, RAN, PCYT2, YWHAB,
F11, MLEC, DNAJA4, MPPED1, CBR1, EPHB2, MAT1A, WDR12, RGS4, DCXR, ARPC5, CAND1, AP3S2, HBZ, RABGAP1L, SGO1, RAB6A, LSM7, HNRNPA2B1, LGALSL, AOPEP, CYP4V2, RIMOC1, BLZF1, NDRG1,
MASP2, RHOA, BZW1, CARD10, NAA30, TSHZ3, SLC39A11, FGGY, INTS15, F2, TDG, ACTR2, PDIA4, MRPS31, CENPM, SNX10, RPA3, PHF6, PSMA1, CTSS, NUP43, ETF1, SLC2A14, NSDHL, LMLN,
ATP6V1G1, PCMTD1, EIF1B, F9, RUMY3, GCH1, HIPK2, COQ10B, RPP40, AACS, DPP4, RPL38, HRAS, HAT1, RNF4, MAD2L2, AIMP2, CBX3, CRHR2, ILRUN, TFG, MCM10, GBP1, WNT6, OIP5,
SRGAP2, FOXN1, MAP1LC3B2, DYNC1LI1, AHRR, OIT3, FAM135B, GARNL3, MOGAT1, KANK1, ERH, RHOB, RFC3, B4GALT7, SIGIRR, SRSF4, TTK, LRRD1, MAFF, DGKH, GUSB, SPRY1, AADAT, CEP68, BAK1,
DCDC2, PPP3R1, EYA3, INTS12, INO80C, BLMH, PDCD2, RAMP3, TIPRL, NCALD, RNF128, LSM3, LIFR, PUM3, CCDC15, MPHOSPH9, ENTPD2, PRPF4, ODC1, TUBA1A, ZNF383, GLDC, DNAAF6, CDC25A, PARN,
HIBADH, SOD2, WDR77, TADA2A, RBM5, RAC1, THYN1, SMARCD2, FOXM1, HSD17B7, KYNU, PRXL2A, GPR137C, ANGEL2, AK2, AP3D1, MRPL38, KLHL2, TLK1, NUSAP1, CHMP4B, BRINP1, TERF1, PSME3, SLC71A1,
MTAP, HEATR5B, PRPS2, CYB5B, PUS7L, PAH, MTRFR, B4GALT4, ASPSCR1, NR3C2, HSPA8, TIPE1, PGAM1, HNRNPH3, RMI2, TM4SF4, DENND5A, CENPE, SPRY4, MAPKAPK2, SIRT5, BRMS1L, SLC25A33, RHOC, HMGN1,
ELAVL1, IRF8, KAT2B, RAB4A, MFSD12, DDT, RRM2, PSMC6, NDUFB5, RETREG3, IP6K2, CDK10, SLC38A7, ACTR6, SRSF3, CACYBP, CNOT11, TCP1, PDHA1, SNRPA1, SLC25A4, NFU1, DEK, RNF8, PXK,
NRSN1, RILP, IMPA1, ECI2, JADE3, ANXA2, ELOVL1, DEGS1, IDS, HMOX2, CDR2, ITM2A, CTNNB1, ATP6V1E1, CCDC82, SRP68, REXO2, ATIC, ACSL1, GPRC5C, E2F1, FSBP, IVD, HMOX1, AKR7A2,
AKR1A1, CLIC4, ORC5, TPST2, USP14, HPF1, PSAT1, SAR1B, UGT2A3, THAP4, OR8D4, TDO2, ACAA2, PHYHD1, SDC2, ANKH, PLA2R1, SLC8B1, CDC45, KATNA1, RASSF2, MIS18A, MST1L, UHMK1, CYP4A22,
DHODH, CRLS1, KDM8, NDUFA11, BCL2L14, ACACB, TMEM14EP, NCBP2L, ANAPC16, PACS2, FAH, ACAD11, TEN1, HAL, LSS, TC2N, SMC2, EPHA2, AARSD1, PAFAH1B1, UBE3D, OSGIN1, ACTR3, PLG, SLC38A1,
GSTA2, GLT8D1, TAPT1, PSMD14, NRG4, HMGN3, HAUS8, COQ9, PKP2, TUSC3, ACSS3, ACVR2B, HEXB, INSIG1, BRD3, CSE1L, STEAP3, BNIP3, RNF123, KIF20A, PDE12, HEXA, NUDT21, ANKLE2, PRORP,
SMIM20, SMYD2, SMARCA1, PAPSS2, PROC, CYP3A43, EIF4A3, EGFR, ENO2, NCAPD3, IDO2, CXXC5, BORCS5, GPI, ACOX1, ACO2, CCN1, FMO4, ZBTB25, NUS1, JUN, IGFBP7, LDHD, FBH1, ZC3H14,
ASCC1, PKP4, GPSM2, PGGT1B, GTF2E2, WRAP73, PTRH2, PGPEP1L, PAQR5, BSG, TMEM52B, LPCAT3, UROC1, CENPV, COX5A, PPM1A, MRPL1, ACSBG2, HAO2, NUCKS1, MST1, NUP160, DGKG, MGLL, RMDN1,
COX19, GTF3A, HAAO, NIPSNAP1, PDZK1, NDUFB10, GCNT7, USP10, DECR1, CTH, SNRPN, ACOX2, FAAP24, CDT1, RPSA2, IQCJ-SCHIP1, YIPF5, SRI, UBE2T, CCT4, CCT6A, ACAA1, MOCS3, PELI1, HMGCR,
ARRDC2, SEPTIN7, RPS6KL1, FAM86B1, NUTF2, PPP2CA, BCHE, NOL7, AKR1D1, RAB6D, RSU1, CREB3L3, ZNF706, TLR5, TBL1XR1, MRPL22, CCR8, ATL2, EHBP1, LONRF3, DEPDC1B, RPL22L1, TACC3, ACBD5, MRPL40,
GLIPR2, MRPL27, FPGS, MAPK6, CADPS2, NFE2L2, OMA1, VPS35, VDAC2, SIRT3, NEU2, SERHL, CNNM1, AZIN1, PSMC1, EZH2, SNX14, SLC45A3, TMC5, SESN1, CYFIP1
